alanine-tRNA ligase activity
Arabidopsis thaliana, Gene Ontology annotations

Catalysis of the reaction: ATP + L-alanine + tRNA(Ala) = AMP + diphosphate + L-alanyl-tRNA(Ala).

Identifier: GO:0004813
Synonyms: alanyl-tRNA synthetase activity
Parent terms: is a aminoacyl-tRNA ligase activity
Aspect: molecular function
Evidence codes: IBA biological aspect of ancestor; IEA electronic annotation

Genes annotated directly (3):
- AT3G16565 (threonyl and alanyl tRNA synthetase second additional domain-containing protein): enables, IEA
- ALATS (Alanyl-tRNA synthetase): enables, IEA; IBA
- EMB1030 (Alanyl-tRNA synthetase, class IIc): enables, IEA; IBA
